Organism: Homo sapiens
Source: Harmonizome dataset GeneRIF Biological Term Annotations
Set type: biological term
Association: gene-biological term associations from literature-supported statements describing functions of genes
Measurement: association by literature curation

Genes (150):
- UGT1A4 (UDP glucuronosyltransferase family 1 member A4)
- HOXB13 (homeobox B13)
- BCL2 (BCL2 apoptosis regulator)
- SIRT3 (sirtuin 3)
- HPSE (heparanase)
- KLK10 (kallikrein related peptidase 10)
- CDKN1B (cyclin dependent kinase inhibitor 1B)
- WWOX (WW domain containing oxidoreductase)
- MIR519A1 (microRNA 519a-1)
- PAK1 (p21 (RAC1) activated kinase 1)
- GRN (granulin precursor)
- ESRRG (estrogen related receptor gamma)
- HSD17B1 (hydroxysteroid 17-beta dehydrogenase 1)
- MEN1 (menin 1)
- FGFR4 (fibroblast growth factor receptor 4)
- ARTN (artemin)
- EZH2 (enhancer of zeste 2 polycomb repressive complex 2 subunit)
- GH1 (growth hormone 1)
- EPHA2 (EPH receptor A2)
- ABCC2 (ATP binding cassette subfamily C member 2)
- TIMELESS (timeless circadian regulator)
- ABCB1 (ATP binding cassette subfamily B member 1)
- MIR181A2 (microRNA 181a-2)
- BCAS3 (BCAS3 microtubule associated cell migration factor)
- NGF (nerve growth factor)
- USP9X (ubiquitin specific peptidase 9 X-linked)
- FKBPL (FKBP prolyl isomerase like)
- MGMT (O-6-methylguanine-DNA methyltransferase)
- TF (transferrin)
- CYP2B6 (cytochrome P450 family 2 subfamily B member 6)
- VEGFA (vascular endothelial growth factor A)
- FGFR3 (fibroblast growth factor receptor 3)
- MIR30C1 (microRNA 30c-1)
- ABL1 (ABL proto-oncogene 1, non-receptor tyrosine kinase)
- TBK1 (TANK binding kinase 1)
- BRCA2 (BRCA2 DNA repair associated)
- ZNF703 (zinc finger protein 703)
- RARA (retinoic acid receptor alpha)
- ESR1 (estrogen receptor 1)
- JUN (Jun proto-oncogene, AP-1 transcription factor subunit)
- MMP9 (matrix metallopeptidase 9)
- MAP1LC3A (microtubule associated protein 1 light chain 3 alpha)
- NQO1 (NAD(P)H quinone dehydrogenase 1)
- NCOA3 (nuclear receptor coactivator 3)
- CYP3A5 (cytochrome P450 family 3 subfamily A member 5)
- NR1I2 (nuclear receptor subfamily 1 group I member 2)
- DUSP4 (dual specificity phosphatase 4)
- EBAG9 (estrogen receptor binding site associated antigen 9)
- CXCL10 (C-X-C motif chemokine ligand 10)
- PA2G4 (proliferation-associated 2G4)
- EPHX1 (epoxide hydrolase 1)
- PGR (progesterone receptor)
- IRS1 (insulin receptor substrate 1)
- RAF1 (Raf-1 proto-oncogene, serine/threonine kinase)
- IL6 (interleukin 6)
- MUC1 (mucin 1, cell surface associated)
- DNMT3B (DNA methyltransferase 3 beta)
- CCND1 (cyclin D1)
- PIN1 (peptidylprolyl cis/trans isomerase, NIMA-interacting 1)
- MST1R (macrophage stimulating 1 receptor)
- SRA1 (steroid receptor RNA activator 1)
- FASN (fatty acid synthase)
- NFKB1 (nuclear factor kappa B subunit 1)
- RBBP8 (RB binding protein 8, endonuclease)
- PHB2 (prohibitin 2)
- RRM2 (ribonucleotide reductase regulatory subunit M2)
- TGFBR2 (transforming growth factor beta receptor 2)
- NRIP1 (nuclear receptor interacting protein 1)
- FOS (Fos proto-oncogene, AP-1 transcription factor subunit)
- BEX2 (brain expressed X-linked 2)
- LEP (leptin)
- CYP2C19 (cytochrome P450 family 2 subfamily C member 19)
- MIR221 (microRNA 221)
- CYP2D6 (cytochrome P450 family 2 subfamily D member 6 (gene/pseudogene))
- BRCA1 (BRCA1 DNA repair associated)
- TRIM25 (tripartite motif containing 25)
- ERCC2 (ERCC excision repair 2, TFIIH core complex helicase subunit)
- CTNNBIP1 (catenin beta interacting protein 1)
- MIR222 (microRNA 222)
- NCOR2 (nuclear receptor corepressor 2)
- SPHK1 (sphingosine kinase 1)
- TP53 (tumor protein p53)
- BCAR4 (breast cancer anti-estrogen resistance 4)
- NQO2 (N-ribosyldihydronicotinamide:quinone dehydrogenase 2)
- SULT1A1 (sulfotransferase family 1A member 1)
- IGFBP5 (insulin like growth factor binding protein 5)
- MTOR (mechanistic target of rapamycin kinase)
- PER3 (period circadian regulator 3)
- TGFB2 (transforming growth factor beta 2)
- CXCR3 (C-X-C motif chemokine receptor 3)
- NEK2 (NIMA related kinase 2)
- NDUFAF4 (NADH:ubiquinone oxidoreductase complex assembly factor 4)
- EGFR (epidermal growth factor receptor)
- TFRC (transferrin receptor)
- NR5A1 (nuclear receptor subfamily 5 group A member 1)
- LAMP3 (lysosome associated membrane protein 3)
- PIK3CA (phosphatidylinositol-4,5-bisphosphate 3-kinase catalytic subunit alpha)
- ESR2 (estrogen receptor 2)
- PTGS2 (prostaglandin-endoperoxide synthase 2)
- PFN1 (profilin 1)
- SNAI1 (snail family transcriptional repressor 1)
- CCNE2 (cyclin E2)
- TFF3 (trefoil factor 3)
- MSH2 (mutS homolog 2)
- ELAVL1 (ELAV like RNA binding protein 1)
- BIRC5 (baculoviral IAP repeat containing 5)
- SERPINB5 (serpin family B member 5)
- YPEL3 (yippee like 3)
- ARHGDIA (Rho GDP dissociation inhibitor alpha)
- TFAP2A (transcription factor AP-2 alpha)
- TIMP1 (TIMP metallopeptidase inhibitor 1)
- MMP7 (matrix metallopeptidase 7)
- MTA1 (metastasis associated 1)
- MIR10A (microRNA 10a)
- IGF1 (insulin like growth factor 1)
- GPER1 (G protein-coupled estrogen receptor 1)
- IL17RB (interleukin 17 receptor B)
- PRKCA (protein kinase C alpha)
- PIP4K2A (phosphatidylinositol-5-phosphate 4-kinase type 2 alpha)
- DUSP1 (dual specificity phosphatase 1)
- PLK4 (polo like kinase 4)
- FABP4 (fatty acid binding protein 4)
- CYP3A4 (cytochrome P450 family 3 subfamily A member 4)
- PTEN (phosphatase and tensin homolog)
- SRC (SRC proto-oncogene, non-receptor tyrosine kinase)
- HSD17B2 (hydroxysteroid 17-beta dehydrogenase 2)
- E2F1 (E2F transcription factor 1)
- ERBB2 (erb-b2 receptor tyrosine kinase 2)
- MIR342 (microRNA 342)
- SERPINF1 (serpin family F member 1)
- IKBKE (inhibitor of nuclear factor kappa B kinase subunit epsilon)
- E2F4 (E2F transcription factor 4)
- IGFBP3 (insulin like growth factor binding protein 3)
- NAT1 (N-acetyltransferase 1)
- MIR375 (microRNA 375)
- NCOA1 (nuclear receptor coactivator 1)
- FOSL1 (FOS like 1, AP-1 transcription factor subunit)
- FABP1 (fatty acid binding protein 1)
- AKT1 (AKT serine/threonine kinase 1)
- MIR126 (microRNA 126)
- NCOR1 (nuclear receptor corepressor 1)
- APOE (apolipoprotein E)
- WDR5 (WD repeat domain 5)
- BTG2 (BTG anti-proliferation factor 2)
- HSD17B14 (hydroxysteroid 17-beta dehydrogenase 14)
- CCNE1 (cyclin E1)
- TFAP2C (transcription factor AP-2 gamma)
- SOD2 (superoxide dismutase 2)
- CXCR4 (C-X-C motif chemokine receptor 4)
- MKI67 (marker of proliferation Ki-67)

Set: tamoxifen
A stilbenoid that has formula C26H29NO. (Chemical Entities of Biological Interest Ontology, CHEBI_41774)
